Gene set: GOBP_NEGATIVE_REGULATION_OF_TYROSINE_PHOSPHORYLATION_OF_STAT_PROTEIN
Species: Homo sapiens
Database: MSigDB 2026.2.Hs, GO biological process
Description: negative regulation of tyrosine phosphorylation of STAT protein
Exact source: GO:0042532

Members (6):
- IL2RG (interleukin 2 receptor subunit gamma)
- IL7 (interleukin 7)
- IL7R (interleukin 7 receptor)
- PARP14 (poly(ADP-ribose) polymerase family member 14)
- PIBF1 (progesterone immunomodulatory binding factor 1)
- PTPN2 (protein tyrosine phosphatase non-receptor type 2)
